FZD5 (Homo sapiens): relations recorded in curated interaction databases

FZD5 interacts with ABI3BP (IntAct/BioGRID) [PMID 21988832]; BAMBI (IntAct) [PMID 18838381]; DVL2 (BioGRID) [PMID 25825523]; GOPC (HPRD) [PMID 11520064]; GPR21 (IntAct/BioGRID) [PMID 28514442, 33961781]; GSK3B (IntAct/BioGRID) [PMID 21900206]; LRP6 (BioGRID/HPRD) [PMID 12121999, 12857724]; LRRK2 (IntAct) [PMID 22899650]; LZTFL1 (IntAct/BioGRID) [PMID 21988832]; MAX (BIND) [PMID 12808131]; MYC (BIND) [PMID 12808131]; RGS2 (IntAct/BioGRID) [PMID 21988832]; RNF43 (BioGRID) [PMID 25825523, 35487932]; ROR2 (HPRD) [PMID 12839624]; RPS6KA6 (IntAct/BioGRID) [PMID 21900206]; SCYL2 (IntAct) [PMID 19643732]; SLC22A2 (BioGRID) [PMID 31318583]; SLC35B1 (IntAct/BioGRID) [PMID 32296183]; TMEM17 (IntAct/BioGRID) [PMID 26638075]; TMEM79 (BioGRID) [PMID 32924931]; UBTD1 (IntAct/BioGRID) [PMID 21988832]; USP8 (BioGRID) [PMID 32924931]; VIRMA (BioGRID) [PMID 29507755]; WNT3A (IntAct) [PMID 17117926, 29748286]; WNT5A (IntAct/BioGRID/HPRD) [PMID 9054360, 25241761].
FZD5 interacts with WNT7A (HPRD) [PMID 12857724, 18230341, 18567805].
FZD5 is in a complex with LGR5 (CORUM) [PMID 22473993]; LRP6 (CORUM) [PMID 22473993].